# mitochondrial DNA depletion syndrome 8A

Organism: Homo sapiens
Source: Alliance of Genome Resources disease annotations
Evidence codes: IAGP association of genotype and phenotype

A mitochondrial DNA depletion syndrome that is characterized by neonatal hypotonia, lactic acidosis, and neurologic deterioration, and has material basis in autosomal recessive inheritance of homozygous or compound heterozygous mutation in the ribonucleotide reductase regulatory TP53 inducible subunit M2B gene on chromosome 8q22.

Associated genes (1):
- RRM2B (ribonucleotide reductase regulatory TP53 inducible subunit M2B): implicated, IAGP

Identifier: DOID:0080127
Synonyms: mitochondrial DNA depletion syndrome 8A (encephalomyopathic type with renal tubulopathy); mitochondrial DNA depletion syndrome, encephalomyopathic form, with renal tubulopathy, autosomal recessive; mitochondrial myopathy with sensorimotor polyneuropathy, ophthalmoplegia, and pseudo-obstruction; mitochondrial neurogastrointestinal encephalopathy disease; mitochondrial neurogastrointestinal encephalopathy syndrome; MNGIE Disease
Parent terms: is a autosomal recessive disease; is a intestinal pseudo-obstruction; is a syndrome; is a mitochondrial encephalomyopathy; is a Mitochondrial DNA Depletion Syndrome, MNGIE Type
